Fc-epsilon receptor signaling pathway
Sus scrofa, Gene Ontology annotations

The series of molecular signals initiated by the binding of the Fc portion of immunoglobulin E (IgE) to an Fc-epsilon receptor on the surface of a target cell, and ending with the regulation of a downstream cellular process, e.g. transcription. The Fc portion of an immunoglobulin is its C-terminal constant region.

Identifier: GO:0038095
Synonyms: Fc-epsilon receptor signalling pathway
Parent terms: is a Fc receptor signaling pathway
Aspect: biological process
Evidence codes: IBA biological aspect of ancestor; IEA electronic annotation

Genes annotated directly (3):
- FCER1A (Fc epsilon receptor Ia): involved in, IEA
- FCER1G (Fc epsilon receptor Ig): involved in, IEA
- FER (FER tyrosine kinase): involved in, IBA; IEA
